N-acetylgalactosaminide beta-1,3-galactosyltransferase activity
Macaca mulatta, Gene Ontology annotations

Catalysis of the reaction: an N-acetyl-alpha-D-galactosaminyl derivative + UDP-alpha-D-galactose = a beta-D-galactosyl-(1->3)-N-acetyl-alpha-D-galactosaminyl derivative + UDP + H+.

Identifier: GO:0016263
Synonyms: glycoprotein-N-acetylgalactosamine 3-beta-galactosyltransferase activity
Parent terms: is a UDP-galactosyltransferase activity; is a beta-1,3-galactosyltransferase activity; is a catalytic activity, acting on a glycoprotein
Aspect: molecular function
Evidence codes: IBA biological aspect of ancestor; IEA electronic annotation

Genes annotated directly (1):
- C1GALT1 (core 1 synthase, glycoprotein-N-acetylgalactosamine 3-beta-galactosyltransferase 1): enables, IEA; IBA
